Edema
Homo sapiens, DisGeNET, all sources

UMLS: C0013604
Class: Pathologic Function

Score 0.3 or more (26):
- KNG1 (kininogen 1)
- APOA1 (apolipoprotein A1)
- COL2A1 (collagen type II alpha 1 chain)
- IL6 (interleukin 6)
- CALCA (calcitonin related polypeptide alpha)
- CASP3 (caspase 3)
- CASP8 (caspase 8)
- CASP9 (caspase 9)
- CAT (catalase)
- GSR (glutathione-disulfide reductase)
- CXCL8 (C-X-C motif chemokine ligand 8)
- IL11 (interleukin 11)
- INS (insulin)
- OXT (oxytocin/neurophysin I prepropeptide)
- POMC (proopiomelanocortin)
- MAP2K6 (mitogen-activated protein kinase kinase 6)
- PTGS2 (prostaglandin-endoperoxide synthase 2)
- PTHLH (parathyroid hormone like hormone)
- SLC9A1 (solute carrier family 9 member A1)
- SLC9A2 (solute carrier family 9 member A2)
- SLC9A3 (solute carrier family 9 member A3)
- STAT6 (signal transducer and activator of transcription 6)
- TAC1 (tachykinin precursor 1)
- TNF (tumor necrosis factor)
- VIP (vasoactive intestinal peptide)
- AMN (amnion associated transmembrane protein)

Score 0.1 to 0.3 (95):
BDKRB1, ELANE, NR3C1, IL18, NOS2, PTGER3, ACAT1, ACTN4, ADA, SLC25A4, APOE, ARHGDIA, B2M, BMPR1A, CD28, LYST, CHRNA1, CHRND, CHRNG, CLCNKA, CLCNKB, CTLA4, DSP, SLC26A2, EGFR,
ENG, ERBB3, ERCC5, FECH, FGA, GBE1, GLE1, GNAQ, HMGCL, IL2RG, IL7R, INPPL1, KIT, KRT2, KRT13, LAMB2, LIG4, LYZ, SMAD4, MVK, MYO1E, NOS3, NPHS1, NRAS, PLD1,
POLG, PTPRO, RAG1, RAG2, RMRP, RYR1, TCF4, TEK, TNFRSF1A, TNFRSF1B, BSND, NPHS2, MKKS, SGPL1, AIP, USP8, LPIN2, NR2E3, EBP, MAPRE2, POLG2, SAMHD1, IFT172, RRM2B, TPRKB,
MRPS16, PLCE1, CHD7, OSGEP, CCDC88A, TWNK, MRPS22, PDSS2, NUP107, NLRC4, DCLRE1C, ALG12, ALG9, COQ8B, BLTP1, NLRP3, DIS3L2, UBR1, IBA57, TUBB

Score below 0.1, mostly text-mined (5):
- MMP9 (matrix metallopeptidase 9)
- IL1RN (interleukin 1 receptor antagonist)
- SOD1 (superoxide dismutase 1)
- TIMP1 (TIMP metallopeptidase inhibitor 1)
- VEGFA (vascular endothelial growth factor A)
